Compound: METHYLSCOPOLAMINE
Species: Homo sapiens
Database: Probes & Drugs

Targets (5):
- CHRM1 (cholinergic receptor muscarinic 1): antagonist; biochemical pActivity 9.9
- CHRM2 (cholinergic receptor muscarinic 2): antagonist; biochemical pActivity 9.6
- CHRM3 (cholinergic receptor muscarinic 3): antagonist; biochemical pActivity 10.22
- CHRM4 (cholinergic receptor muscarinic 4): antagonist; biochemical pActivity 10.04
- CHRM5 (cholinergic receptor muscarinic 5): antagonist; biochemical pActivity 9.5
